Gene list: FLUTICASONE PROPIONATE
Species: Homo sapiens
Database: Enrichr library DGIdb Drug Targets 2024
Set type: protein targets of a drug or compound
Resource: https://dgidb.org/

Genes (14):
- CA10 (carbonic anhydrase 10 (inactive))
- GLCCI1 (glucocorticoid induced 1)
- CD163 (CD163 molecule)
- NR3C1 (nuclear receptor subfamily 3 group C member 1)
- TMCO6 (transmembrane and coiled-coil domains 6)
- CSF2 (colony stimulating factor 2)
- IL1B (interleukin 1 beta)
- PLA2G4A (phospholipase A2 group IVA)
- ORMDL3 (ORMDL sphingolipid biosynthesis regulator 3)
- CD14 (CD14 molecule)
- CCL5 (C-C motif chemokine ligand 5)
- CYP3A5 (cytochrome P450 family 3 subfamily A member 5)
- IL10 (interleukin 10)
- HSPA4 (heat shock protein family A (Hsp70) member 4)
